PPARG (peroxisome proliferator activated receptor gamma)
Homo sapiens, ChEA3, GTEx co-expression library

Content: the 300 genes whose expression follows the factor's most closely across GTEx samples

Co-expressed genes (300):
PNPLA2, CIDEC, TRARG1, TIMP4, PLIN1, LIPE, ADIPOQ, AIFM2, SLC19A3, CD300LG, LIPE-AS1, LINC02237, FZD4, AQP7, GPD1, SLC66A1LP, VKORC1L1, LPL, SEMA3G, LGALS12, AGPAT2, MTARC1, CD36, GYG2, CIDEA,
LVRN, TMEM132C, ACACB, ADGRL4, FAM241A, FAM89A, ADH1B, PRKAR2B, HEBP2, PLIN4, ADIPOQ-AS1, FABP4, ACVR1C, RETSAT, PRXL2A, GHR, SPAAR, STAT5A, CPM, MYMX, NMT2, ELMOD3, BTNL9, RDH5, NMB,
PLXNA4, ARHGEF15, LINC02202, GPAM, UVRAG, ABHD15, MEST, AGTR1, ACO1, MMRN2, ESYT1, ADRA2A, FASN, RAMP2-AS1, EBF3, LEP, SLC25A1, RNF125, NR1H3, DIPK2B, SLC7A10, G0S2, SRPX2, SRPX, KLB,
INHBB, NXNL1, RBP7, APOL6, LRRC8C, PEX11A, MOCS1, AVPR2, MGST1, CD248, TMEM135, C19orf12, BMP6, TNMD, HOXB-AS1, WNT11, NOTCH4, VWF, ZBED3, EBF1, SIK2, PRRT4, PEX19, APOLD1, DOCK11,
CYYR1, FGD5, EIF4EBP2, GABRE, SCRN2, ZNF366, ECHDC1, GPBAR1, PDE3B, MDFIC, SYNE3, DEFB132, PALMD, TRHDE-AS1, HID1-AS1, ELOVL5, TIE1, S1PR1, CFD, ROBO4, ADAMTS15, GNG11, AFAP1L1, MEOX1, ASPH,
ARHGAP20, GPR146, ITIH5, ANGPT4, RAMP2, ITSN1, FAM124B, PTPRM, ITGB1BP1, SOX17, ANGPTL2, FAH, ABCD2, AKR1C2, BCAP31, MYCT1, MAN1A1, CAT, APOL3, ANGPTL4, MYO1C, TGFBR2, PTGER3, ADAMTS5, LINC01140,
LINC01537, DLC1, DGAT2, CDH5, NOSTRIN, CD93, TBC1D16, GRK3, GALNT15, FGF10, ROCK2, PLAAT3, PLXND1, ADCY4, COL4A1, PFKFB3, PKD1L2, FAM110D, ABLIM3, ZNF792, HCAR1, NRP1, ADGRF5, DCUN1D3, LINC02240,
NWD2, LHX6, TSKU, TSPAN4, NPR1, SERPINF1, ADAMTS12, GYG2P1, CLEC14A, LIMA1, LINC01697, LINC01239, ACER2, GARRE1, FOLR2, CAV2, RPLP2, EPS8, STEAP4, GFRAL, GSN, SAR1A, TIMP3, GPATCH11, RRAGC,
DUSP6, GSC, HOXB7, CDKN2C, CSAD, TLN2, AOC3, FGF10-AS1, ETS1, HNMT, SHE, PKN3, CRK, HSPA12B, CYGB, APOL4, TGFBR3, EHD2, FRMD4A, EFNB1, MMP19, USHBP1, TEK, CD209, RAPGEF3,
BNIP3L, SVEP1, ADCY3, ZNF117, LINC01914, PLEKHG1, PHLDA3, F13A1, GJA4, SPRY1, XAGE3, SEC11A, EGFLAM, NEDD9, TLCD2, ARHGAP29, PTEN, ANO2, NRIP1, PDGFB, EBF2, ARHGAP31, PHLDB1, VEGFB, KCTD12,
SASH1, CEBPA, LYVE1, GPR4, MFAP3, ORMDL3, MGLL, TSPAN15, SLC29A4, PRDX6, GGCT, PROCR, LINC01929, MRAP, TSPAN14, IL1R1, IGF1, ELK3, LDB2, LNCOG, PIK3R3, PXDN, JAK1, PICALM, PML,
HTR1F, ECHDC3, CAV1, PEAR1, MAP1LC3C, ADRB2, PRICKLE2-AS1, SLC25A24, PTCHD3, PTPRB, TMEM255B, KDR, RASA3, CDC42EP2, SWAP70, PEMT, CLMAT3, CD34, THRSP, GPX3, SLC7A6, FAM162B, INPP5K, TNN, MT1A
